# Alpha-Carotene

Organism: Homo sapiens
Source: Enrichr library PhenGenI Association 2021
Set type: genes mapped to variants associated with a trait
Resource: https://www.ncbi.nlm.nih.gov/gap/phegeni

Genes (60):
NUP58P1, PCDH7, LOC90768, RPS3AP17, RHBG, GALNT18, PCSK2, GOLIM4, RPL7AP19, CSMD1, LINC00290, PRKCE, MICA, SEPTIN9, LOC102723989, RPL12P36, TANC2, XCL1, FRMD3, ANO4, LINC01249, MTND5P21, SDK1, KLF6, LINC00544,
TCP1P1, MIR1343, CARD11, MIR6774, EGFEM1P, WDR72, CD44, LINC01248, MIR2054, CTNNA3, LINC01082, VAV3, CMPK2, PROS1, CAPN2, SCARB1, HMGN2P30, SHC3, ARHGAP29, SPTSSA, RNY5P9, BTF3P14, PITRM1-AS1, EGLN3, C4orf54,
LINC00384, GEMIN8P2, WSCD1, UNC13C, DPYSL5, MYL6P3, LOC101928135, LOC101928850, CKS2, SNRPEP10
